Jervell And Lange-Nielsen Syndrome 1
Rattus norvegicus, Rat Genome Database disease ontology annotations

Identifier: DOID:9009383
Synonyms: JLNS1; KCNQ1-related acquired long QT syndrome; KCNQ1-related Jervell and Lange-Nielsen syndrome
Parent terms: is a Jervell-Lange Nielsen syndrome
Evidence codes: ISO sequence orthology

Genes annotated directly (2):
- Kcne1 (potassium voltage-gated channel subfamily E regulatory subunit 1): ISO from ClinVar PMID:30311386
- Kcnq1 (potassium voltage-gated channel subfamily Q member 1): ISO from ClinVar PMID:10024302 | susceptibility, ISO from OMIM
